Phenotype: Abnormally high-pitched voice
Species: Homo sapiens
Database: Human Phenotype Ontology gene annotations
Description: A persistent (minutes to hours) abnormal increase in the pitch (frequency) of the voice for the context or social situation or significantly different from baseline of the individual.
Identifier: HP:0001620
Synonyms: High pitched voice; High-pitched voice
Parent terms: is a Abnormal pitch

Genes with this phenotype in their diseases (49):
- CTNND2 (catenin delta 2): Monosomy 5p syndrome (ORPHA:281, very frequent)
- IGF1R (insulin like growth factor 1 receptor): growth delay due to insulin-like growth factor I resistance (OMIM:270450)
- GLI2 (GLI family zinc finger 2): postaxial polydactyly-anterior pituitary anomalies-facial dysmorphism syndrome (OMIM:615849, 1/1)
- ADAMTSL2 (ADAMTS like 2): geleophysic dysplasia 1 (OMIM:231050, 6/11)
- PPP1R15B (protein phosphatase 1 regulatory subunit 15B): microcephaly, short stature, and impaired glucose metabolism 2 (OMIM:616817); Primary microcephaly-mild intellectual disability-young-onset diabetes syndrome (ORPHA:391408, occasional)
- C1S (complement C1s): Periodontal Ehlers-Danlos syndrome (ORPHA:75392, occasional)
- SMARCAL1 (SNF2 related chromatin remodeling annealing helicase 1): Schimke immuno-osseous dysplasia (OMIM:242900)
- STAT5B (signal transducer and activator of transcription 5B): growth hormone insensitivity with immune dysregulation 1, autosomal recessive (OMIM:245590, 1/1); Laron syndrome with immunodeficiency (ORPHA:220465, frequent)
- AR (androgen receptor): Partial androgen insensitivity syndrome (ORPHA:90797, occasional)
- BSCL2 (BSCL2 lipid droplet biogenesis associated, seipin): congenital generalized lipodystrophy type 2 (OMIM:269700)
- MORC2 (MORC family CW-type zinc finger 2): Charcot-Marie-Tooth disease axonal type 2Z (OMIM:616688); Autosomal dominant Charcot-Marie-Tooth disease type 2Z (ORPHA:466768, occasional)
- SERPINH1 (serpin family H member 1): osteogenesis imperfecta type 10 (OMIM:613848, 1/1)
- MED12 (mediator complex subunit 12): FG syndrome 1 (OMIM:305450)
- MTX2 (metaxin 2): mandibuloacral dysplasia progeroid syndrome (OMIM:619127, 1/7)
- BLM (BLM RecQ like helicase): Bloom syndrome (OMIM:210900)
- FMR1 (fragile X messenger ribonucleoprotein 1): Xq27.3q28 duplication syndrome (ORPHA:261483, very frequent)
- WRN (WRN RecQ like helicase): Werner syndrome (OMIM:277700, 2/2)
- SYT2 (synaptotagmin 2): myasthenic syndrome, congenital, 7B, presynaptic, autosomal recessive (OMIM:619461, 1/7)
- P4HB (prolyl 4-hydroxylase subunit beta): Cole-Carpenter syndrome 1 (OMIM:112240)
- MDM2 (MDM2 proto-oncogene): lessel-kubisch syndrome (OMIM:618681, 1/1)
- TRMT10A (tRNA methyltransferase 10A): Primary microcephaly-mild intellectual disability-young-onset diabetes syndrome (ORPHA:391408, occasional)
- RIN2 (Ras and Rab interactor 2): RIN2 syndrome (ORPHA:217335, frequent); RIN2 syndrome (OMIM:613075, 3/6)
- MFN2 (mitofusin 2): Charcot-Marie-Tooth disease, axonal, autosomal recessive, type 2a2b; (OMIM:617087, 2/3)
- MYH7 (myosin heavy chain 7): Classic multiminicore myopathy (ORPHA:324604, frequent)
- SRCAP (Snf2 related CREBBP activator protein): Floating-Harbor syndrome (ORPHA:2044, occasional)
- SELENON (selenoprotein N): Classic multiminicore myopathy (ORPHA:324604, frequent); rigid spine muscular dystrophy 1 (OMIM:602771)
- GHR (growth hormone receptor): Laron syndrome (OMIM:262500); Laron syndrome (ORPHA:633, occasional)
- ERCC4 (ERCC excision repair 4, endonuclease catalytic subunit): XFE progeroid syndrome (OMIM:610965, 1/1)
- CHRNB1 (cholinergic receptor nicotinic beta 1 subunit): congenital myasthenic syndrome 2A (OMIM:616313, 1/1)
- ORC4 (origin recognition complex subunit 4): Meier-Gorlin syndrome 2 (OMIM:613800)
- TTN (titin): Classic multiminicore myopathy (ORPHA:324604, frequent)
- POC1A (POC1 centriolar protein A): short stature-onychodysplasia-facial dysmorphism-hypotrichosis syndrome (OMIM:614813)
- SEMA5A (semaphorin 5A): Monosomy 5p syndrome (ORPHA:281, very frequent)
- NBAS (NBAS subunit of NRZ tethering complex): short stature-optic atrophy-Pelger-Huët anomaly syndrome (OMIM:614800, 32/34)
- ZMPSTE24 (zinc metallopeptidase STE24): Hutchinson-Gilford progeria syndrome (ORPHA:740, frequent)
- XRCC4 (X-ray repair cross complementing 4): short stature, microcephaly, and endocrine dysfunction (OMIM:616541)
- TRIM37 (tripartite motif containing 37): Mulibrey nanism (ORPHA:2576, very frequent); mulibrey nanism (OMIM:253250)
- ITPA (inosine triphosphatase): developmental and epileptic encephalopathy, 35 (OMIM:616647)
- SEC24D (SEC24 homolog D, COPII component): Cole-Carpenter syndrome 2 (OMIM:616294, 5/5)
- LMNA (lamin A/C): Hutchinson-Gilford progeria syndrome (ORPHA:740, frequent)
- C1R (complement C1r): Periodontal Ehlers-Danlos syndrome (ORPHA:75392, occasional)
- HSPG2 (heparan sulfate proteoglycan 2): Schwartz-Jampel syndrome type 1 (OMIM:255800); Schwartz-Jampel syndrome (ORPHA:800, frequent)
- ARID1B (AT-rich interaction domain 1B): Coffin-Siris syndrome 1 (OMIM:135900)
- CYP19A1 (cytochrome P450 family 19 subfamily A member 1): Aromatase excess syndrome (ORPHA:178345, occasional)
- GRB10 (growth factor receptor bound protein 10): Silver-Russell syndrome due to maternal uniparental disomy of chromosome 7 (ORPHA:96182, occasional)
- POLD1 (DNA polymerase delta 1, catalytic subunit): mandibular hypoplasia-deafness-progeroid syndrome (OMIM:615381, 4/4)
- RBBP8 (RB binding protein 8, endonuclease): Seckel syndrome 2 (OMIM:606744, 4/4)
- FAM111A (FAM111 trypsin like peptidase A): autosomal dominant Kenny-Caffey syndrome (OMIM:127000, 2/5); Autosomal dominant Kenny-Caffey syndrome (ORPHA:93325, occasional)
- PCNT (pericentrin): Microcephalic osteodysplastic primordial dwarfism type II (ORPHA:2637, very frequent); microcephalic osteodysplastic primordial dwarfism type II (OMIM:210720)
